GOBP_PRODUCTION_OF_MOLECULAR_MEDIATOR_INVOLVED_IN_INFLAMMATORY_RESPONSE
Homo sapiens, MSigDB 2026.2.Hs, GO biological process

production of molecular mediator involved in inflammatory response

Exact source: GO:0002532

Members (113):
FADS2, EPHB2, MAPK9, MIR197, XBP1, IRF3, MIR129-1, TLR3, EZH2, IL17RE, IL36A, TLR4, PPARA, CLEC7A, ABCD2, PER1, RELA, TLR6, IL17A, MIR125A, CARD9, IL17RC, NCF1, VAMP8, SIRPA,
IL17D, SYK, APPL2, GRN, ADCY7, NLRP7, MIR17, ZFP36, MIR140, SLAMF8, LBP, SERPINE1, MIR26A1, IL6, NOS2, ADAM17, PDCD4, IL17REL, MACIR, MAPK14, LYN, CD83, NFKB1, IL17RB, ALOX5,
PRKCA, MIR222, APPL1, MIR338, NLRC3, NOD2, MIR324, MIR378A, SLC18A2, MIR203A, ZC3H12A, IL17RA, LILRB4, PSG9, EXTL3, IL1RAP, IL4R, BTK, CD36, HMOX1, IL36R, IL36B, CUEDC2, VAMP7, CHIA,
STAT3, SNAP23, LEPR, S100A9, FCER1G, RPS19, PYCARD, MYD88, MIR98, NFKBIA, IKBKB, PLA2G3, ABCD1, CHID1, JAK2, MIR93, MIR675, CHRNA7, SNX4, CAMP, TREM2, TNF, IL36G, MIR146A, APOD,
GBP5, MIR135A1, MIR221, MIR16-1, LEP, MIR21, INS, MEFV, MIR136, CD6, TICAM1, F2, HIF1A
